Organism: Homo sapiens
Source: Enrichr library DisGeNET
Set type: genes associated with a disease
Resource: https://www.disgenet.org

Genes (44):
- TBX5 (T-box transcription factor 5)
- HOXD11 (homeobox D11)
- GPC6 (glypican 6)
- FBLN1 (fibulin 1)
- TGFB2 (transforming growth factor beta 2)
- LMBR1 (limb development membrane protein 1)
- BMPR1B (bone morphogenetic protein receptor type 1B)
- TBX3 (T-box transcription factor 3)
- S1PR2 (sphingosine-1-phosphate receptor 2)
- SALL1 (spalt like transcription factor 1)
- MIR17HG (miR-17-92a-1 cluster host gene)
- IRF6 (interferon regulatory factor 6)
- BHLHA9 (basic helix-loop-helix family member a9)
- CHUK (component of inhibitor of nuclear factor kappa B kinase complex)
- TP63 (tumor protein p63)
- NIPBL (NIPBL cohesin loading factor)
- CACNA1C (calcium voltage-gated channel subunit alpha1 C)
- HAPLN1 (hyaluronan and proteoglycan link protein 1)
- CD6 (CD6 molecule)
- NKX2-5 (NK2 homeobox 5)
- HOXA11 (homeobox A11)
- HOXC@ (homeobox C cluster)
- EIF4A3 (eukaryotic translation initiation factor 4A3)
- HAND2 (heart and neural crest derivatives expressed 2)
- PITX1 (paired like homeodomain 1)
- DHCR7 (7-dehydrocholesterol reductase)
- HOXD13 (homeobox D13)
- IHH (Indian hedgehog signaling molecule)
- COL11A2 (collagen type XI alpha 2 chain)
- ZSWIM6 (zinc finger SWIM-type containing 6)
- DLX6 (distal-less homeobox 6)
- FGFR2 (fibroblast growth factor receptor 2)
- SHH (sonic hedgehog signaling molecule)
- WNT7A (Wnt family member 7A)
- GDF5 (growth differentiation factor 5)
- TWIST1 (twist family bHLH transcription factor 1)
- UVRAG (UV radiation resistance associated)
- HOXD10 (homeobox D10)
- PCSK5 (proprotein convertase subtilisin/kexin type 5)
- HOXD12 (homeobox D12)
- CKAP4 (cytoskeleton associated protein 4)
- CHSY1 (chondroitin sulfate synthase 1)
- HOXD@ (homeobox D cluster)
- RPE65 (retinoid isomerohydrolase RPE65)

Gene set: Limb Deformities, Congenital
